# Muscle - Skeletal Female 20-29

Organism: Homo sapiens
Source: Enrichr library GTEx Tissues V8 2023
Set type: genes expressed above or below average in a tissue or tissue sample
Resource: https://gtexportal.org/home/

Up-regulated or higher (100):
CKM, KLHL41, IGFN1, KLHL34, PYGM, ACTN2, TRIM63, ASB8, JPH1, ITIH6, ASB12, EGLN1, GMPR, TMEM38A, OSBPL11, BIN1, CAND2, PLPP7, LBX1, MYOT, DUSP13B, CMYA5, TMEM201, ASB2, KLHL38,
SCN4A, AMFR, ALPK3, MRLN, RAPSN, RASA4B, MYLK4, SIX4, RPL3L, PHKA1, MAPK12, RAD23A, MYO18A, PRKAG3, TMEM233, USO1, KCNJ11, PRKAR2A, ENO3, ACTA1, SPTB, YBX3, ANKRD23, OPTN, TRIM54,
TMOD4, TPM3, SMTNL2, EYA4, LRRC2, UCP3, MKNK2, USP13, RNF123, IDI2, DCAF6, BTBD1, SIX1, TBX15, MYBPC1, PCNT, CACNG6, NFE2L1, KEAP1, SH3BGR, FBXO32, FEM1A, DDIT4L, MYPN, OBSCN,
LPIN1, CHRNA10, UTP11, PDE4DIP, PHTF2, NT5C1A, COQ8A, ATP2A2, UBR3, KCNA7, POPDC3, PROB1, SLC29A2, IP6K3, FHL3, HADHA, ANKRD39, JSRP1, ZNF106, SYPL2, PERM1, ART1, KLHL40, ZYG11B, CACNG1
